# retinitis pigmentosa 41

Organism: Rattus norvegicus
Source: Rat Genome Database disease ontology annotations
Evidence codes: ISO sequence orthology; ISS sequence or structural similarity

A retinitis pigmentosa that has material basis in mutation in the PROM1 gene on chromosome 4p15.

Genes annotated directly (1):
- Prom1 (prominin 1): ISO from CTD; ISO from OMIM; ISO from ClinVar PMID:16199547; 1 more

Identifier: DOID:0110376
Synonyms: Retinal Degeneration, Autosomal Recessive, Prominin-Related; RP41
Parent terms: is a autosomal recessive disease; is a retinitis pigmentosa
